developmental growth
Arabidopsis thaliana, Gene Ontology annotations

The increase in size or mass of an entire organism, a part of an organism or a cell, where the increase in size or mass has the specific outcome of the progression of the organism over time from one condition to another.

Identifier: GO:0048589
Parent terms: is a growth; part of developmental process
Child terms with annotated genes: multicellular organism growth (1); organ growth (12); meristem growth (21); tissue regeneration (2); developmental cell growth (225); developmental growth involved in morphogenesis (364); seed growth (4); developmental vegetative growth (11)
Aspect: biological process
Further genes annotated only to more specific terms: 410
Evidence codes: IEA electronic annotation; IMP mutant phenotype

Genes annotated directly (13):
- ACT1 (actin 1): acts upstream of or within, IMP PMID:11809837
- ARF10 (auxin response factor 10): acts upstream of or within, IMP PMID:17672844
- AT1G20580 (Small nuclear ribonucleoprotein family protein): involved in, IMP PMID:21421416
- AT1G63490 (transcription factor jumonji (jmjC) domain-containing protein): acts upstream of or within, IMP PMID:31038749
- CPL2 (carboxyl-terminal domain (ctd) phosphatase-like 2): acts upstream of or within, IMP PMID:18506580
- CSTF64 (cleavage stimulating factor 64): acts upstream of or within, IMP PMID:19965720
- GLT1 (NADH-dependent glutamate synthase 1): involved in, IMP PMID:11844111; IEA
- GSL10 (glucan synthase-like 10): acts upstream of or within, IMP PMID:18315544
- GSL8 (glucan synthase-like 8): acts upstream of or within, IMP PMID:18315544
- JMJ14 (JUMONJI 14): acts upstream of or within, IMP PMID:31038749 | involved in, IEA
- KEG (protein kinases;ubiquitin-protein ligase): acts upstream of or within, IMP PMID:17194765
- PKDM7D (Transcription factor jumonji (jmj) family protein / zinc finger (C5HC2 type) family protein): acts upstream of or within, IMP PMID:31038749 | involved in, IEA
- SIZ1 (DNA-binding protein with MIZ/SP-RING zinc finger, PHD-finger and SAP domain-containing protein): involved in, IMP PMID:17905899
